# gamma DNA polymerase complex

Organism: Candida albicans SC5314
Source: Gene Ontology annotations
Aspect: cellular component
Evidence codes: IBA biological aspect of ancestor; IEA electronic annotation

A DNA polymerase complex consisting of a large subunit, responsible for the catalytic activities, and a small accessory subunit. Functions in the replication and repair of mitochondrial DNA.

Genes annotated directly (1):
- CAALFM_C601550CA (DNA-directed DNA polymerase gamma): part of, IEA; IBA

Identifier: GO:0005760
Parent terms: is a DNA polymerase complex; is a mitochondrial protein-containing complex; part of mitochondrial matrix
